microRNA set: Spinocerebellar ataxia
Species: Rattus norvegicus
Database: miEAA, KEGG mature

microRNAs (13):
rno-miR-384-5p rno-miR-139-5p rno-miR-26b-5p rno-miR-7a-5p rno-miR-181a-5p rno-miR-30c-1-3p rno-miR-132-3p rno-miR-350 rno-miR-7b rno-miR-34a-5p rno-miR-134-5p rno-miR-93-5p rno-miR-30a-5p
